Organism: Xenopus tropicalis
Source: Alliance of Genome Resources disease annotations
Evidence codes: IEA electronic annotation

Associated genes (2):
- fitm1 (fat storage-inducing transmembrane protein 1): implicated via orthology, IEA based on Fitm (Dme)
- fitm2 (fat storage-inducing transmembrane protein 2): implicated via orthology, IEA based on FITM2 (Hsa), Fitm (Dme)

Disease: Siddiqi syndrome
A lipid storage disease that is characterized by global developmental delay, early-onset progressive sensorineural hearing impairment, regression of motor skills, dystonia, poor overall growth, and low body mass index and that has material basis in homozygous or compound heterozygous mutation in the FITM2 gene on chromosome 20q13.
Identifier: DOID:0081273
Synonyms: deafness, dystonia, developmental delay, and poor growth; FITM2-RELATED CONDITION; SIDDIS
Parent terms: is a dystonia; is a Growth Disorders; is a Developmental Disabilities; is a Deafness; is a lipid storage disease
